Klebsiella phage KP36: curated Gene Ontology annotations
Source: UniProt-GOA
Evidence codes: IDA direct assay

symbiont entry into host cell via disruption of host cell glycocalyx (biological process, GO:0098996)
- KP36_049 (Depolymerase, capsule K63-specific): involved in, IDA PMID:27916936
